Organism: Danio rerio
Source: FishEnrichr library GO Biological Process 2018
Set type: genes annotated to a Gene Ontology biological process

Genes (12):
- elovl1a (ELOVL fatty acid elongase 1a)
- elovl1b (ELOVL fatty acid elongase 1b)
- elovl2 (ELOVL fatty acid elongase 2)
- elovl4a (ELOVL fatty acid elongase 4a)
- elovl4b (ELOVL fatty acid elongase 4b)
- elovl5 (ELOVL fatty acid elongase 5)
- elovl6 (ELOVL fatty acid elongase 6)
- elovl6l (ELOVL family member 6, elongation of long chain fatty acids like)
- elovl7a (ELOVL fatty acid elongase 7a)
- elovl7b (ELOVL fatty acid elongase 7b)
- elovl8a (ELOVL fatty acid elongase 8a)
- elovl8b (ELOVL fatty acid elongase 8b)

Gene set: fatty acid elongation, saturated fatty acid (GO:0019367)
